Organism: Homo sapiens
Source: Probes & Drugs

Targets (4):
- CASP3 (caspase 3): biochemical pActivity 7.38
- CASP6 (caspase 6): biochemical pActivity 7.28
- CASP8 (caspase 8): biochemical pActivity 8.8
- CASP9 (caspase 9): biochemical pActivity 7.32

Compound: Boc-AEVD-CHO
